Compound: NSC 95397
Species: Homo sapiens
Database: DSigDB
Evidence: ChEMBL activity

Targets (33):
- CYP2C19 (cytochrome P450 family 2 subfamily C member 19): Potency 79.4 nM; AC50 79.43 nM; Potency 501.2 nM
- THPO (thrombopoietin): Potency 1258.9 nM
- ATG4B (autophagy related 4B cysteine peptidase): IC50 12800.0 nM
- BLM (BLM RecQ like helicase): Potency 7079.5 nM; Potency 8912.5 nM; Potency 28183.8 nM
- MAPT (microtubule associated protein tau): Potency 1995.3 nM; Potency 2511.9 nM; Potency 1122.0 nM; Potency 14125.4 nM
- THRB (thyroid hormone receptor beta): Potency 14125.4 nM
- TSHR (thyroid stimulating hormone receptor): Potency 25118.9 nM
- CASP1 (caspase 1): Potency 15848.9 nM
- KDM4A (lysine demethylase 4A): Potency 8912.5 nM
- MEN1 (menin 1): Potency 39782.8 nM
- GAPDH (glyceraldehyde-3-phosphate dehydrogenase): Potency 3981.1 nM
- GALK1 (galactokinase 1): Potency 18818.1 nM; Potency 25118.9 nM
- CBX1 (chromobox 1): Potency 10000.0 nM
- NPSR1 (neuropeptide S receptor 1): Potency 12589.3 nM
- STAT6 (signal transducer and activator of transcription 6): Potency 6309.6 nM
- MAPK1 (mitogen-activated protein kinase 1): Potency 15848.9 nM
- HPGD (15-hydroxyprostaglandin dehydrogenase): Potency 2818.4 nM
- CYP2C9 (cytochrome P450 family 2 subfamily C member 9): AC50 5011.87 nM; Potency 12589.3 nM; Potency 5011.9 nM
- TP53 (tumor protein p53): Potency 631.0 nM; Potency 794.3 nM
- EYA2 (EYA transcriptional coactivator and phosphatase 2): Potency 50118.7 nM
- DRD1 (dopamine receptor D1): Potency 11220.2 nM
- NFE2L2 (NFE2 like bZIP transcription factor 2): Potency 25929.0 nM
- KMT2A (lysine methyltransferase 2A): Potency 39782.8 nM
- HKDC1 (hexokinase domain containing 1): IC50 3150.0 nM; IC50 8110.0 nM
- MTOR (mechanistic target of rapamycin kinase): Potency 3689.8 nM
- ALDH1A1 (aldehyde dehydrogenase 1 family member A1): Potency 17782.8 nM
- CYP2D6 (cytochrome P450 family 2 subfamily D member 6 (gene/pseudogene)): Potency 7943.3 nM
- GMNN (geminin DNA replication inhibitor): Potency 3981.1 nM
- HSD17B10 (hydroxysteroid 17-beta dehydrogenase 10): Potency 12589.3 nM
- EHMT2 (euchromatic histone lysine methyltransferase 2): Potency 1258.9 nM
- CYP3A4 (cytochrome P450 family 3 subfamily A member 4): AC50 25118.9 nM; Potency 25118.9 nM
- CYP1A2 (cytochrome P450 family 1 subfamily A member 2): AC50 630.96 nM
- MBNL1 (muscleblind like splicing regulator 1): Potency 10000.0 nM; Potency 5011.9 nM
